# uterus

Organism: Mus musculus
Source: TISSUES (Jensen lab), knowledge channel; confidence from 1 to 5
Aspect: BrendaTissueOBO

An organ of the female mammal for containing and usually for nourishing the young during development previous to birth.

Genes annotated directly: confidence 4, UniProtKB-RC (37):
Angpt2 Angpt4 Apobec2 Bola1 Cfap57 Cul5 Degs1 Dut Esr1 Etfa Faap24 Fuca2 Ghrh Gjb4 Grtp1 Ltf Mcee Mcts2 Myh11 Obp2a Padi1 Pdia4 Pkn1 Pla2g2e Prl2a1
Rpp21 Rprm Scgb1a1 Slc25a3 Spp2 Tac2 Tinf2 Tmbim6 Trim25 Tvp23b Zdhhc20 Zfand6

Identifier: BTO:0001424
Parent terms: is a internal female genital organ
